Organism: Homo sapiens
Source: DoRothEA, low-confidence levels D and E
Confidence scale: A (highest, curated) to E (lowest, predicted from motifs or co-expression)

Confidence E, negative mode of regulation (2):
- CDH1 (cadherin 1)
- PTEN (phosphatase and tensin homolog)

Confidence E, positive mode of regulation (362):
ABCA3, ABHD4, ABTB2, ACIN1, ACP7, ADAM28, ADGRB2, ADGRE2, AGER, AHDC1, ALDOA, ANKRD18A, ANKRD24, ANO9, ANTKMT, AP4S1, APBB1, APBB2, APOBEC3A, ARHGAP8, ARHGEF10L, ARL5B, ARL5C, ARRDC2, ASPHD1,
ATAT1, ATCAY, ATF6B, ATP6V1C2, ATP6V1G2, AZIN2, BACH1, BCKDHA, BDNF, BHLHE40, BRD2, BRME1, C12orf60, C1QTNF6, C2CD4C, CACNG2, CAMK1D, CAPNS1, CARHSP1, CARM1, CASP9, CATSPERG, CBX7, CCDC28B, CD27,
CD4, CD72, CDIP1, CDKN1C, CEP72, CFAP45, CHD5, CHD8, CIDEB, CLCNKA, CLCNKB, CNTROB, CREB5, CREBBP, CST11, CST2, CUL2, DCAF12, DDAH2, DDR1, DENND4C, DERL2, DHRS3, DLC1, DLG4,
DLGAP4, DNAH1, DNAH2, DNAJB5, DNM2, DPH1, DUSP16, DVL1, E2F3, EGR3, EIF4ENIF1, EPHA10, EPHA8, EPS8L2, ERICH4, FAM110A, FAM182B, FBRS, FBXO2, FBXO42, FBXO44, FER1L5, FFAR1, FGF11, FGF17,
FHL3, FKBP1B, FKBP8, FNDC5, FOXA2, FOXG1, FXR2, GABBR1, GALNT14, GALNT18, GAS2L2, GK, GLIS1, GNA12, GNL1, GOLT1A, GPLD1, GPM6B, GPR108, GPR146, GREB1L, GRPEL1, GSDMA, GSDMB, GUCY2C,
HNRNPH1, HNRNPL, HNRNPR, HNRNPUL1, HOXA10, HOXA9, HPS4, HSPA1A, HSPA1L, ID3, IFI30, IL1RAPL1, ILRUN, INSC, IPO8, IQSEC1, IRX4, ITGAD, ITGAX, JOSD1, KANK2, KATNBL1, KCNC1, KCNQ1, KCTD11,
KCTD15, KIF21A, KRI1, KRTAP23-1, L3MBTL1, LBH, LGI4, LIN28A, LRP3, LRRC43, LRRC4C, LST1, LTB4R, LTBP4, LY6G6D, MALSU1, MAP4K1, MAP4K3, MAZ, MC1R, MED24, MEIS2, MEMO1, MIA2, MICALL2,
MIER2, MIR1915HG, MIS12, MIS18A, MKNK2, MLLT10, MLLT3, MMD2, MOCOS, MOG, MOSMO, MOSPD2, MPPED2, MPRIP, MSH5, MST1, MYO18B, MYOM3, N4BP2, NAA40, NANOG, NDRG2, NET1, NFIC, NFKBIA,
NFKBIL1, NFX1, NFYC, NHLRC4, NKX2-6, NLGN4X, NME4, NPEPL1, NPR2, NR1D2, NRG1, NUMBL, NYNRIN, OLFM2, ORMDL3, OVOL2, OXER1, P2RX6, P3H3, PADI2, PAK6, PALM, PAX9, PCNA, PCNX2,
PCSK2, PCSK4, PDE4A, PDIA6, PGAP6, PHF1, PHF12, PHKG2, PIGQ, PITHD1, PITPNM3, PLEKHG4B, PLEKHG5, PLXDC1, PNPLA6, POLR3K, POTEG, POTEH, POTEM, POU5F1, PPARGC1A, PPP1R11, PRR3, PRSS16, PSORS1C1,
PTCHD1, PTPN5, QPCT, RAB26, RAB42, RAPGEF5, RBMY1B, RBMY1D, RBMY1F, RBMY1J, RBP7, RFPL1, RFPL2, RFPL3, RFX1, RIMKLB, RNF207, ROCK1, RPA1, RPL3L, RPS6KA3, RREB1, RSPH10B, SBK1, SELENOM,
SEZ6L2, SFTA3, SHD, SIM2, SIT1, SIX4, SLC16A11, SLC27A1, SLC2A3, SLC35E2A, SLC35E2B, SLC45A1, SLC47A2, SLC52A1, SLC9A5, SNRNP25, SNTA1, SP4, SPAG17, SPATA13, SSBP4, SSTR3, STK38, STRC, STX1B,
SYCN, SYNE4, TACC3, TAOK1, TCEA3, TCF7, TESK1, TGIF2, TIMP4, TMEM129, TMEM178A, TMEM59L, TMEM88, TMEM95, TNNT3, TPM2, TRAPPC5, TRIOBP, TRMT1, TSPY1, TSPY2, TSPY3, TSPY4, TSPY8, TSR1,
TUB, TUBA8, TUBB2B, TUBB6, TVP23A, TZMP1, UBAP2, UHRF2, UNC5CL, UNKL, UPF1, VGLL4, VPS37A, VWA7, WASHC1, WDR1, WHR1, WIZ, WNK1, XKR7, YIF1B, YJU2, ZBTB12, ZBTB22, ZBTB7A,
ZEB1, ZMYM2, ZNF200, ZNF276, ZNF343, ZNF384, ZNF385D, ZNF433, ZNF568, ZNF57, ZNF599, ZNF791

Transcription factor: SALL4 (spalt like transcription factor 4)
